Organism: Drosophila melanogaster
Source: FlyEnrichr library GO Biological Process 2018
Set type: genes annotated to a Gene Ontology biological process

Genes (25):
- Abd-B (Abdominal B)
- Arl1 (ADP ribosylation factor-like 1)
- CrebA (Cyclic-AMP response element binding protein A)
- dmt (dalmatian)
- Egfr (Epidermal growth factor receptor)
- fkh (fork head)
- garz (gartenzwerg)
- gt (giant)
- hb (hunchback)
- hkb (huckebein)
- hry (hairy)
- htl (heartless)
- if (inflated)
- kug (kugelei)
- mew (multiple edematous wings)
- mys (myospheroid)
- retn (retained)
- rho (rhomboid)
- rib (ribbon)
- sage (salivary gland-expressed bHLH)
- scb (scab)
- Ser (Serrate)
- slv (saliva)
- trh (trachealess)
- tsh (teashirt)

Set: exocrine system development (GO:0035272)
